facial hypertrichosis
Homo sapiens, Harmonizome dataset HPO Gene-Disease Associations

Link: http://compbio.charite.de/hpoweb/showterm?id=HP:0002219
Set type: phenotype
Association: gene-phenotype associations by mapping disease genes to disease phenotypes
Measurement: association by data aggregation

Genes (52):
- EDNRB (endothelin receptor type B)
- SETD5 (SET domain containing 5)
- NECTIN1 (nectin cell adhesion molecule 1)
- KMT2A (lysine methyltransferase 2A)
- RAB3GAP1 (RAB3 GTPase activating protein catalytic subunit 1)
- PAX3 (paired box 3)
- ZIC2 (Zic family zinc finger 2)
- UQCC2 (ubiquinol-cytochrome c reductase complex assembly factor 2)
- FGFR1 (fibroblast growth factor receptor 1)
- UBE2A (ubiquitin conjugating enzyme E2 A)
- TTI2 (TELO2 interacting protein 2)
- EHMT1 (euchromatic histone lysine methyltransferase 1)
- SGSH (N-sulfoglucosamine sulfohydrolase)
- NAGLU (N-acetyl-alpha-glucosaminidase)
- ABCA5 (ATP binding cassette subfamily A member 5)
- NOTCH2 (notch receptor 2)
- ARX (aristaless related homeobox)
- NFIX (nuclear factor I X)
- HMGA2 (high mobility group AT-hook 2)
- FGF3 (fibroblast growth factor 3)
- FLII (FLII actin remodeling protein)
- NIPBL (NIPBL cohesin loading factor)
- RAD21 (RAD21 cohesin complex component)
- CDON (cell adhesion associated, oncogene regulated)
- ASXL1 (ASXL transcriptional regulator 1)
- GNS (glucosamine (N-acetyl)-6-sulfatase)
- FREM1 (FRAS1 related extracellular matrix 1)
- LEMD3 (LEM domain containing 3)
- RAI1 (retinoic acid induced 1)
- UROD (uroporphyrinogen decarboxylase)
- MBD5 (methyl-CpG binding domain protein 5)
- PHF8 (PHD finger protein 8)
- TRAPPC9 (trafficking protein particle complex subunit 9)
- ABCC9 (ATP binding cassette subfamily C member 9)
- NSUN2 (NOP2/Sun RNA methyltransferase 2)
- IL1RAPL1 (interleukin 1 receptor accessory protein like 1)
- SOX10 (SRY-box transcription factor 10)
- KIFBP (kinesin family binding protein)
- HDAC8 (histone deacetylase 8)
- GNE (glucosamine (UDP-N-acetyl)-2-epimerase/N-acetylmannosamine kinase)
- CHSY1 (chondroitin sulfate synthase 1)
- AIP (AHR interacting HSP90 co-chaperone)
- B3GLCT (beta 3-glucosyltransferase)
- TMCO1 (transmembrane and coiled-coil domains 1)
- SNAI2 (snail family transcriptional repressor 2)
- MITF (melanocyte inducing transcription factor)
- SMC1A (structural maintenance of chromosomes 1A)
- EDN3 (endothelin 3)
- KIT (KIT proto-oncogene, receptor tyrosine kinase)
- HGSNAT (heparan-alpha-glucosaminide N-acetyltransferase)
- ZBTB20 (zinc finger and BTB domain containing 20)
- SMC3 (structural maintenance of chromosomes 3)
